TG(20:2n6/22:1(13Z)/20:2n6)
Homo sapiens, Harmonizome dataset HMDB Metabolites of Enzymes

Link: http://www.hmdb.ca/metabolites/HMDB53433
Set type: metabolite
Association: protein-metabolite associations by manual literature curation
Measurement: association by literature curation

Genes (34):
- LIPA (lipase A, lysosomal acid type)
- DGAT1 (diacylglycerol O-acyltransferase 1)
- PNPLA4 (patatin like domain 4, phospholipase and triacylglycerol lipase)
- MOGAT1 (monoacylglycerol O-acyltransferase 1)
- LIPE (lipase E, hormone sensitive type)
- LIPF (lipase F, gastric type)
- CPT1A (carnitine palmitoyltransferase 1A)
- APOB (apolipoprotein B)
- PLB1 (phospholipase B1)
- APOE (apolipoprotein E)
- P4HB (prolyl 4-hydroxylase subunit beta)
- APOA5 (apolipoprotein A5)
- APOA4 (apolipoprotein A4)
- PNLIPRP2 (pancreatic lipase related protein 2 (gene/pseudogene))
- APOA1 (apolipoprotein A1)
- DGAT2 (diacylglycerol O-acyltransferase 2)
- CETP (cholesteryl ester transfer protein)
- CEL (carboxyl ester lipase)
- PNLIP (pancreatic lipase)
- PNLIPRP1 (pancreatic lipase related protein 1)
- CPT2 (carnitine palmitoyltransferase 2)
- MOGAT3 (monoacylglycerol O-acyltransferase 3)
- LIPC (lipase C, hepatic type)
- CD36 (CD36 molecule (CD36 blood group))
- LPL (lipoprotein lipase)
- MGLL (monoglyceride lipase)
- LIPG (lipase G, endothelial type)
- MTTP (microsomal triglyceride transfer protein)
- SLC27A1 (solute carrier family 27 member 1)
- APOC3 (apolipoprotein C3)
- MOGAT2 (monoacylglycerol O-acyltransferase 2)
- CPT1B (carnitine palmitoyltransferase 1B)
- CES1 (carboxylesterase 1)
- PNPLA3 (patatin like domain 3, 1-acylglycerol-3-phosphate O-acyltransferase)
